Organism: Homo sapiens
Source: ChEA3 tissue library, muscle
Content: genes co-expressed with the factor in samples of this tissue

Co-expressed genes (300):
FOXF2, MRGPRF, PODN, LRRN4CL, CAMK2N1, PLEKHO2, TCF21, OSR2, QSOX1, ADM, CLDN23, ADAM33, TIMP2, RECK, LTBP4, C1R, C1S, PRSS12, PLPP3, GPNMB, NR2F1, PGM5P4, SERPING1, GDF10, RP5-1024G6.9,
CTSK, FGFR1, TWIST2, SOD3, MMP2, ADGRD1, GRK5, SPON2, NTN1, NBL1, ELANE, AC234582.1, NUMBL, MDGA1, EPHB6, LLNLR-271C9.1, SOCS1, PRELP, ZFP36L2, PIANP, IGFBP4, SSH3, ANKRD53, ADAMTS8, RSPO1,
RARRES1, MFAP4, MXRA8, LAYN, ATP6V0CP3, TWSG1, RP11-18O15.1, CD81, VSIR, CD248, C14orf132, PCDHGA12, SGSH, NPM2, ABCC1, DEPP1, RAB3IL1, PIK3IP1, FOXQ1, TMEM35A, ITIH5, BDKRB2, EPAS1, IRX2-DT, GUCY1B1,
MYO1D, MAN2B1, F2RL2, CPA6, TBC1D2B, CDIPT, TMEM119, NFATC4, PRRT1, CLIC6, SCPEP1, CLIP3, BMP4, RPS6KA2, LRP10, CYBRD1, CES1, FBLN1, NCAM2, HPS1, GREM1, FOXF1, MUC1, PCOLCE, GJC2,
CACNB3, RARG, CTSA, EVA1B, SNX33, MAPK3, GRN, CLU, RP11-579D7.8, PPM1M, EHBP1, SEMA3B, ACKR4, CBLN3, SMPDL3A, RAI2, OLFML1, NPR2, ST6GALNAC6, FMOD, CALHM2, CLCA2, PERP, USP44, G6PD,
FAM86GP, ATP8B2, FCGRT, PALM, GSTM5, LRRC18, EML3, PEPD, TPP1, HR, B3GALT4, PCSK2, NFE2L2, CHI3L2, MAPK10, CTSO, MAP3K12, JDP2, SMPD1, VAT1, GJD3, CYB5R3, HHEX, ZFYVE21, S1PR2,
CREBL2, ANGPTL2, MGAT4B, C1RL, SLC67A1-AS, SLC8B1, HS1BP3, TRBV5-8, MOXD1, FAM107B, DENND2A, AADACL4, KANK2, TNFRSF1A, TRBV7-9, FAXDC2, SMIM43, SLC45A1, DIPK1A, DCN, CPE, NAALADL1, ZDHHC1, RASSF2, PIP5K1C,
PIK3R2, RDH10, FTH1, STAT6, EMILIN1, LTBR, TMEM47, CD302, NIPAL3, CXCL12, SORBS3, C10orf105, MAPK7, SLC2A12, OR7E102P, CYP2U1, ATP5PBP5, SEPTIN10P1, EPS8L2, FBLN5, ROM1, CDC42EP4, ARHGAP20, NAGPA, ADH1B,
FAM180A, DRAM1, RASL11A, PLXNC1, LITAF, RP11-100G15.7, CPZ, OSBPL5, MAN2B2, CABLES1, PSAP, LGALS3, TMEM198B, TNFSF12, ZDHHC7, VAMP4, ERMAP, MROH6, PLXNB1, RIPOR3, TBX2, ETHE1, C6orf89, CEMIP, ROR2,
STEAP1, KDSR, CYGB, GLMP, GTF2IP4, SLC51B, RAB29, IDUA, IGSF10, IL15RA, LPAR1, HEBP1, PCDHGC3, EHD2, SHC3, ADH5, SCARA3, HIGD1AP11, PPL, CNP, MXD4, MTX1LP, STOM, BASP1, ABR,
MTMR9LP, RP4-640E24.1, LSAMP, GNL1, NADK, GSDMD, METRNL, ARMH1, ADGRA2, TRIOBP, APPL2, RHBDF1, C2, FGF17, NAGLU, SCAMP4, EFEMP2, FMO3, RIN3, LY6E, TEX29, MICALL2, PLEKHM1, RP11-157J24.1, TSPAN4,
C9orf50, FBLN2, IRAG1, SVEP1, CRTAP, BCO1, TRADD, STS, MGAT1, SNX9, CHN1, GAS6, ZCCHC24, C17orf58, SLC39A13, SELENOP, ECM1, PCDHGB7, ARHGEF25, FLT3LG, HGSNAT, WASHC2A, CYP39A1, SLC2A10, ANKDD1A

Transcription factor: NKX6-1 (NK6 homeobox 1)
